# LIN9 (lin-9 DREAM MuvB core complex component)

Organism: Homo sapiens
Source: TransmiR v3, ChIP-seq

Level 1: binding at a predicted promoter (75):
hsa-let-7a-3, hsa-let-7b, hsa-mir-10395, hsa-mir-10396a, hsa-mir-10396b, hsa-mir-1179, hsa-mir-12130, hsa-mir-12136, hsa-mir-1227, hsa-mir-1234, hsa-mir-1244-1, hsa-mir-128-1, hsa-mir-1284, hsa-mir-1302-10, hsa-mir-15a, hsa-mir-16-1, hsa-mir-1843, hsa-mir-22, hsa-mir-3134, hsa-mir-3143, hsa-mir-3150a, hsa-mir-3155a, hsa-mir-3613, hsa-mir-3622a, hsa-mir-3648-2,
hsa-mir-3912, hsa-mir-3917, hsa-mir-424, hsa-mir-4466, hsa-mir-4486, hsa-mir-449a, hsa-mir-449b, hsa-mir-449c, hsa-mir-4514, hsa-mir-4660, hsa-mir-4687, hsa-mir-4706, hsa-mir-4726, hsa-mir-4734, hsa-mir-4745, hsa-mir-4746, hsa-mir-4747, hsa-mir-4763, hsa-mir-4779, hsa-mir-4784, hsa-mir-4804, hsa-mir-503, hsa-mir-5192, hsa-mir-548aq, hsa-mir-551a,
hsa-mir-563, hsa-mir-564, hsa-mir-625, hsa-mir-640, hsa-mir-6516, hsa-mir-6719, hsa-mir-6721, hsa-mir-6724-2, hsa-mir-6724-3, hsa-mir-6724-4, hsa-mir-6737, hsa-mir-6743, hsa-mir-6755, hsa-mir-6789, hsa-mir-6821, hsa-mir-6825, hsa-mir-6859-2, hsa-mir-7-1, hsa-mir-7-2, hsa-mir-7976, hsa-mir-8072, hsa-mir-8076, hsa-mir-8089, hsa-mir-9-3, hsa-mir-9899

Level 2: binding at a promoter supported by high-throughput data (125):
hsa-mir-101-2, hsa-mir-106b, hsa-mir-1178, hsa-mir-1183, hsa-mir-1266, hsa-mir-1291, hsa-mir-1306, hsa-mir-130b, hsa-mir-15b, hsa-mir-16-2, hsa-mir-17, hsa-mir-18a, hsa-mir-19a, hsa-mir-19b-1, hsa-mir-20a, hsa-mir-25, hsa-mir-2909, hsa-mir-296, hsa-mir-298, hsa-mir-301a, hsa-mir-301b, hsa-mir-30a, hsa-mir-30b, hsa-mir-30c-2, hsa-mir-30d,
hsa-mir-3115, hsa-mir-3122, hsa-mir-3138, hsa-mir-3146, hsa-mir-3153, hsa-mir-3157, hsa-mir-3163, hsa-mir-3165, hsa-mir-3198-2, hsa-mir-3199-2, hsa-mir-32, hsa-mir-3202-1, hsa-mir-320b-2, hsa-mir-3610, hsa-mir-3618, hsa-mir-3619, hsa-mir-3652, hsa-mir-3654, hsa-mir-3916, hsa-mir-3939, hsa-mir-3940, hsa-mir-4258, hsa-mir-4444-1, hsa-mir-4473, hsa-mir-4474,
hsa-mir-4485, hsa-mir-4517, hsa-mir-454, hsa-mir-4648, hsa-mir-4655, hsa-mir-4657, hsa-mir-4659a, hsa-mir-4672, hsa-mir-4707, hsa-mir-4738, hsa-mir-4766, hsa-mir-4771-2, hsa-mir-491, hsa-mir-5003, hsa-mir-5009, hsa-mir-5094, hsa-mir-544b, hsa-mir-548a-3, hsa-mir-548aa-2, hsa-mir-548ar, hsa-mir-548bb, hsa-mir-548d-1, hsa-mir-548l, hsa-mir-548u, hsa-mir-550a-1,
hsa-mir-5582, hsa-mir-5583-2, hsa-mir-5688, hsa-mir-5690, hsa-mir-5695, hsa-mir-5697, hsa-mir-571, hsa-mir-580, hsa-mir-588, hsa-mir-597, hsa-mir-609, hsa-mir-611, hsa-mir-613, hsa-mir-6133, hsa-mir-623, hsa-mir-635, hsa-mir-636, hsa-mir-6515, hsa-mir-6729, hsa-mir-6739, hsa-mir-6742, hsa-mir-6749, hsa-mir-6750, hsa-mir-6759, hsa-mir-6766,
hsa-mir-6767, hsa-mir-6768, hsa-mir-6778, hsa-mir-6783, hsa-mir-6816, hsa-mir-6833, hsa-mir-6839, hsa-mir-6848, hsa-mir-6849, hsa-mir-6851, hsa-mir-6857, hsa-mir-6859-3, hsa-mir-6862-2, hsa-mir-6877, hsa-mir-6878, hsa-mir-6889, hsa-mir-6893, hsa-mir-7974, hsa-mir-8055, hsa-mir-924, hsa-mir-92a-1, hsa-mir-93, hsa-mir-937, hsa-mir-939, hsa-mir-942
